Disease: glycogen storage disease IV
Species: Homo sapiens
Database: Alliance of Genome Resources disease annotations
Description: A glycogen storage disease that has material basis in homozygous or compound heterozygous mutation in the GBE1 gene, which encodes the glycogen branching enzyme, on chromosome 3p12.
Identifier: DOID:2750
Synonyms: amylopectinoses; amylopectinosis; Andersen's Disease; Andersen Disease; Brancher deficiencies; Brancher Deficiency
Parent terms: is a autosomal recessive disease; is a glycogen storage disease
Evidence codes: IAGP association of genotype and phenotype; IEA electronic annotation

Associated genes (1):
- GBE1 (1,4-alpha-glucan branching enzyme 1): implicated, IAGP PMID:8613547; IAGP; IAGP PMID:30303820 | implicated via orthology, IEA based on GLC3 (Sce), Gbe1 (Mmu)
